# EGFR (epidermal growth factor receptor)

Organism: Homo sapiens
Source: PTMsigDB
Category: kinase substrate sites from in vitro kinase-to-phosphosite screens

Substrates and sites (76):
- ABLIM1 (actin binding LIM protein 1): Y123
- ANP32A (acidic nuclear phosphoprotein 32 family member A): Y148
- ARHGAP21 (Rho GTPase activating protein 21): Y888
- ARHGAP5 (Rho GTPase activating protein 5): Y1109
- ARID4B (AT-rich interaction domain 4B): Y476
- BAIAP2L1 (BAR/IMD domain containing adaptor protein 2 like 1): Y380
- BCAR1 (BCAR1 scaffold protein, Cas family member): Y280
- BCLAF1 (BCL2 associated transcription factor 1): Y381
- CALD1 (caldesmon 1): Y154
- CAST (calpastatin): Y564; Y701
- CCDC86 (coiled-coil domain containing 86): Y109
- CDC5L (cell division cycle 5 like): Y511
- CHMP5 (charged multivesicular body protein 5): Y94
- CNOT12 (CCR4-NOT transcription complex subunit 12): Y897
- CTTN (cortactin): Y453; Y141
- DAB2 (DAB adaptor protein 2): Y321
- DPF2 (double PHD fingers 2): Y172
- DSC2 (desmocollin 2): Y853
- DSP (desmoplakin): Y56
- EAPP (E2F associated phosphoprotein): Y106
- EGFR (epidermal growth factor receptor): Y1016; Y1197; Y1172; Y998; Y1110; Y1092
- EWSR1 (EWS RNA binding protein 1): Y222
- GAB1 (GRB2 associated binding protein 1): Y657
- H0Y6A0: Y196
- HBS1L (HBS1 like translational GTPase): Y58
- HNRNPA2B1 (heterogeneous nuclear ribonucleoprotein A2/B1): Y131
- HSP90AB1 (heat shock protein 90 alpha family class B member 1): Y484; Y485
- HSPB1 (heat shock protein family B (small) member 1): Y133
- HTATSF1 (HIV-1 Tat specific factor 1): Y650
- INPPL1 (inositol polyphosphate phosphatase like 1): Y1135
- IRS2 (insulin receptor substrate 2): Y632
- KATNB1 (katanin regulatory subunit B1): Y382
- LGALS1 (galectin 1): Y105
- LRRFIP1 (LRR binding FLII interacting protein 1): Y541
- LTV1 (LTV1 ribosome biogenesis factor): Y301
- LYSMD2 (LysM domain containing 2): Y117
- MAPRE1 (microtubule associated protein RP/EB family member 1): Y268
- MATR3 (matrin 3): Y773
- MED1 (mediator complex subunit 1): Y1476
- NBN (nibrin): Y679
- NES (nestin): Y928
- NOAZFP (nucleolar atypical zinc finger): Y315
- NUCKS1 (nuclear casein kinase and cyclin dependent kinase substrate 1): Y26
- PARD3 (par-3 family cell polarity regulator): Y1043
- PAWR (pro-apoptotic WT1 regulator): Y177
- PDLIM1 (PDZ and LIM domain 1): Y321; Y306
- PDLIM5 (PDZ and LIM domain 5): Y148
- PHACTR4 (phosphatase and actin regulator 4): Y631
- PHF8 (PHD finger protein 8): Y799
- PLEC (plectin): Y3225
- PPL (periplakin): Y1070
- PRRC2B (proline rich coiled-coil 2B): Y1141
- PRRC2C (proline rich coiled-coil 2C): Y164
- Q6ZSR9: Y28
- RBM17 (RNA binding motif protein 17): Y214; Y194
- RBM22 (RNA binding motif protein 22): Y67
- RBM3 (RNA binding motif protein 3): Y117; Y125; Y127; Y129
- ROBO1 (roundabout guidance receptor 1): Y1014
- SCRIB (scribble planar cell polarity protein): Y1360
- SDAD1 (SDA1 domain containing 1): Y483
- SDC1 (syndecan 1): Y309
- SEC16A (SEC16 homolog A, endoplasmic reticulum export factor): Y1161
- SH2D4A (SH2 domain containing 4A): Y131
- SLC4A2 (solute carrier family 4 member 2): Y59
- SLC7A6OS (solute carrier family 7 member 6 opposite strand): Y300
- SMARCAD1 (SNF2 related chromatin remodeling ATPase with DExD box 1): Y217
- SPART (spartin): Y628
- STK4 (serine/threonine kinase 4): Y433
- TCF12 (transcription factor 12): Y82
- TJP1 (tight junction protein 1): Y986; Y669; Y1111
- TJP2 (tight junction protein 2): Y1143
- TPD52L2 (TPD52 like 2): Y106
- TRIP4 (thyroid hormone receptor interactor 4): Y345
- USP9X (ubiquitin specific peptidase 9 X-linked): Y2556
- WDR70 (WD repeat domain 70): Y618
- YTHDF2 (YTH N6-methyladenosine RNA binding protein F2): Y37
